MHC class II deficiency
Homo sapiens, GenCC gene-disease validity submissions

Identifier: MONDO:0008855

Genes (4):
- CIITA (class II major histocompatibility complex transactivator): definitive (autosomal recessive, ClinGen) PMID:8402893 PMID:8624807; strong (autosomal recessive, Labcorp Genetics (formerly Invitae)) PMID:8402893 PMID:8624807; supportive (autosomal recessive, Orphanet); definitive (autosomal recessive, Natera)
- RFX5 (regulatory factor X5): definitive (autosomal recessive, Ambry Genetics); definitive (autosomal recessive, ClinGen) PMID:7744245 PMID:9401005; strong (autosomal recessive, Labcorp Genetics (formerly Invitae)) PMID:7744245 PMID:9401005; supportive (autosomal recessive, Orphanet)
- RFXANK (regulatory factor X associated ankyrin containing protein): definitive (autosomal recessive, ClinGen) PMID:10803838 PMID:11313409; strong (autosomal recessive, Labcorp Genetics (formerly Invitae)) PMID:10803838 PMID:14574520; strong (autosomal recessive, Laboratory for Molecular Medicine); supportive (autosomal recessive, Orphanet)
- RFXAP (regulatory factor X associated protein): definitive (autosomal recessive, ClinGen) PMID:9118943 PMID:9287230; strong (autosomal recessive, Labcorp Genetics (formerly Invitae)) PMID:9118943 PMID:20197681; supportive (autosomal recessive, Orphanet)
